Organism: Homo sapiens
Source: Alliance of Genome Resources disease annotations
Evidence codes: IAGP association of genotype and phenotype; IEA electronic annotation

Associated genes (1):
- NDUFAF6 (NADH:ubiquinone oxidoreductase complex assembly factor 6): implicated, IAGP | implicated via orthology, IEA based on sicily (Dme)

Disease: nuclear type mitochondrial complex I deficiency 17
A nuclear type mitochondrial complex I deficiency that has material basis in homozygous or compound heterozygous mutation in the NDUFAF6 gene on chromosome 8q22.1.
Identifier: DOID:0112078
Synonyms: MC1DN17
Parent terms: is a autosomal recessive disease; is a nuclear type mitochondrial complex I deficiency
